GO term: protein localization to nucleolus
Species: Saccharomyces cerevisiae S288C
Database: Gene Ontology annotations
Description: A process in which a protein is transported to, or maintained in, a location within a nucleolus.
Identifier: GO:1902570
Synonyms: protein localisation in nucleolus; protein localisation to nucleolus; protein localization in nucleolus
Parent terms: is a protein localization to nucleus
Aspect: biological process
Evidence codes: IDA direct assay; IMP mutant phenotype

Genes annotated directly (2):
- NET1 (Net1p): acts upstream of or within, IDA (has input SGD:S000218071) PMID:33481703
- NOP58 (RNA-processing protein NOP58): involved in, IMP (has input NOP1) PMID:9632712
